Organism: Rattus norvegicus
Source: Rat Genome Database Pathway Ontology annotations
Evidence codes: ISO sequence orthology

Genes annotated directly: ISO from SMPDB (5):
- Alpl (alkaline phosphatase, biomineralization associated)
- Aox1 (aldehyde oxidase 1)
- Pdxk (pyridoxal kinase)
- Pdxp (pyridoxal phosphatase)
- Pnpo (pyridoxamine 5'-phosphate oxidase)

Pathway: hypophosphatasia pathway
A genetic metabolic disorder due to impaired bone alkaline phosphatase activity and manifesting in a range of phenotypes.
Identifier: PW:0001881
Synonyms: hypophosphatasia disease pathway
Parent terms: is a inborn error of metal metabolism pathway
